# palpus

Organism: Homo sapiens
Source: Harmonizome dataset TISSUES Text-mining Tissue Protein Expression Evidence Scores
Set type: tissue
Association: protein-tissue associations from automated text-mining of biomedical literature
Measurement: association by text-mining

A segmented usually tactile or gustatory process on an arthropod mouthpart. (BRENDA Tissue and Enzyme Source Ontology, BTO_0001747)

Genes (27):
- ALPP (alkaline phosphatase, placental)
- KIF22 (kinesin family member 22)
- DYNLRB1 (dynein light chain roadblock-type 1)
- CXXC5 (CXXC finger protein 5)
- LITAF (lipopolysaccharide induced TNF factor)
- AATF (apoptosis antagonizing transcription factor)
- USP9X (ubiquitin specific peptidase 9 X-linked)
- PPIF (peptidylprolyl isomerase F)
- ARF1 (ARF GTPase 1)
- LGALS4 (galectin 4)
- PCLAF (PCNA clamp associated factor)
- PPP1R14A (protein phosphatase 1 regulatory inhibitor subunit 14A)
- PRKAR1A (protein kinase cAMP-dependent type I regulatory subunit alpha)
- CALCR (calcitonin receptor)
- TRPA1 (transient receptor potential cation channel subfamily A member 1)
- IBSP (integrin binding sialoprotein)
- LYZ (lysozyme)
- PTCH1 (patched 1)
- MAOA (monoamine oxidase A)
- MAOB (monoamine oxidase B)
- CR1 (complement C3b/C4b receptor 1 (Knops blood group))
- COMT (catechol-O-methyltransferase)
- AHR (aryl hydrocarbon receptor)
- PYGB (glycogen phosphorylase B)
- PYGL (glycogen phosphorylase L)
- PPIG (peptidylprolyl isomerase G)
- PYGM (glycogen phosphorylase, muscle associated)
